Organism: Homo sapiens
Source: Harmonizome dataset HMDB Metabolites of Enzymes
Set type: metabolite
Association: protein-metabolite associations by manual literature curation
Measurement: association by literature curation

Genes (39):
- LBP (lipopolysaccharide binding protein)
- PIGA (phosphatidylinositol glycan anchor biosynthesis class A)
- PIGZ (phosphatidylinositol glycan anchor biosynthesis class Z (Gwada blood group))
- B3GALT5 (beta-1,3-galactosyltransferase 5)
- CD1C (CD1c molecule)
- CPTP (ceramide-1-phosphate transfer protein)
- CD1E (CD1e molecule)
- GM2A (ganglioside GM2 activator)
- GBGT1 (globoside alpha-1,3-N-acetylgalactosaminyltransferase 1 (FORS blood group))
- GLTPD2 (glycolipid transfer protein domain containing 2)
- PIGK (phosphatidylinositol glycan anchor biosynthesis class K)
- GBA2 (glucosylceramidase beta 2)
- PIGL (phosphatidylinositol glycan anchor biosynthesis class L)
- CD1B (CD1b molecule)
- PIGY (phosphatidylinositol glycan anchor biosynthesis class Y)
- PIGB (phosphatidylinositol glycan anchor biosynthesis class B)
- PIGQ (phosphatidylinositol glycan anchor biosynthesis class Q)
- PIGP (phosphatidylinositol glycan anchor biosynthesis class P)
- CD1D (CD1d molecule)
- PIGW (phosphatidylinositol glycan anchor biosynthesis class W)
- PIGH (phosphatidylinositol glycan anchor biosynthesis class H)
- PIGU (phosphatidylinositol glycan anchor biosynthesis class U)
- PIGF (phosphatidylinositol glycan anchor biosynthesis class F)
- PLEKHA8P1 (pleckstrin homology domain containing A8 pseudogene 1)
- GPAA1 (glycosylphosphatidylinositol anchor attachment 1)
- PIGN (phosphatidylinositol glycan anchor biosynthesis class N)
- PLEKHA8 (pleckstrin homology domain containing A8)
- PIGV (phosphatidylinositol glycan anchor biosynthesis class V)
- PIGX (phosphatidylinositol glycan anchor biosynthesis class X)
- CD1A (CD1a molecule)
- PIGO (phosphatidylinositol glycan anchor biosynthesis class O)
- GLTP (glycolipid transfer protein)
- B3GNT5 (UDP-GlcNAc:betaGal beta-1,3-N-acetylglucosaminyltransferase 5)
- PIGS (phosphatidylinositol glycan anchor biosynthesis class S)
- PIGC (phosphatidylinositol glycan anchor biosynthesis class C)
- PIGG (phosphatidylinositol glycan anchor biosynthesis class G (EMM blood group))
- NPC2 (NPC intracellular cholesterol transporter 2)
- PIGT (phosphatidylinositol glycan anchor biosynthesis class T)
- PIGM (phosphatidylinositol glycan anchor biosynthesis class M)

Gene set: Ganglioside GD1a (d18:1/25:0)
Link: http://www.hmdb.ca/metabolites/HMDB11804
